protein localization to phagophore assembly site
Arabidopsis thaliana, Gene Ontology annotations

Any process in which a protein is transported to, or maintained at, the phagophore assembly site (PAS).

Identifier: GO:0034497
Synonyms: protein localisation to phagophore assembly site; protein localization to PAS
Parent terms: is a intracellular protein localization; part of autophagosome assembly
Aspect: biological process
Evidence codes: IBA biological aspect of ancestor

Genes annotated directly: involved in, IBA (8):
APG9, AT3G18770, AtATG18a, ATG13, ATG18B, ATG18C, ATG18D, G18E
